Organism: Homo sapiens
Source: ChEA3 tissue library, prostate
Content: genes co-expressed with the factor in samples of this tissue

Co-expressed genes (300):
RBMX, HES7, GOLGA6L17P, RP11-249L21.4, TRO, RP11-701H24.9, RABGGTB, CLIC4P1, TMEM107, CTC1, RP11-514O12.4, SNHG32, CSKMT, PNLIP, FCGR2A, CTD-3148I10.9, RP11-345J4.3, BLTP3A, SERBP1P1, NPM1P14, SETP5, PIGY, SHLD2P3, C19orf48P, UBAP2,
ABHD13, CPA1, RPL7P9, FSD2, TAF1D, VSIG4, WAS, UST, HINT3, RP4-575N6.2, NOP58, MAGED4, CCNL1, ZNF322P1, ZNF75A, ZNF853, NOP56, JKAMP, RP11-490H24.5, KLF15, RPL23A, SDR42E1P5, IGKV1D-42, CDC42P2, AC020983.5,
GNAQP1, GDI2P1, RP1-99E18.2, ZNF807P, TENT5D, NMRK2, RP5-828K20.1, HSPA8P18, CD177P1, XXBAC-B33L19.15, SPMAP2L, NEK8, RPL6P27, SPON1, POM121L14P, CDC5L, MLC1, RP11-729L2.2, RP11-305B6.1, INTS6P1, GNGT2, IGBP1P4, CTRB2, PPP1R16B, TLR7,
CFAP73, NDUFS7, YWHAZP3, MTND6P2, ZNF736P8Y, TMC5, CH507-42P11.1, TCAF1P1, AC097533.1, RPL21P12, RP11-385M4.3, RSL24D1P1, EIF1AXP2, RP11-386M24.4, KRT18P64, TUBBP2, RP11-1012A1.4, RP11-1094M14.7, RHOQP2, IL6STP1, RP4-814D15.1, FTH1P21, SPDYE22P, RP11-1217F2.9, RPL37P2,
PNRC2P1, ZNRF2P1, PAICSP4, U91328.2, RPL7AP14, COX20P1, RP1-102E24.1, AP5B1, ANAPC1P1, PDGFRL, C8orf44-SGK3, RPL12P17, TPMTP1, RP11-47F1.1, KRT18P62, SLC25A52, GNL3, AC115617.2, AQP4, RP11-302B13.5, RETN, DUXA, FCGBP, CDS2, NOX4,
FTLP3, EIF4A2, AL049829.1, DKC1, CYP4F22, CD300LF, C14orf132, RWDD4P1, MTND4LP30, ABC13-47656900H15.1, RP11-1099M24.7, ZGPAT, RPL13AP25, PMS2P4, RP11-927P21.7, RP11-545A16.3, MRC1, CTF1, AL358113.1, RP11-403B2.3, PRSS2, C10orf62, AC037459.4, CTC-441N14.4, RP11-20I23.3,
IGHEP2, MTCO1P22, CELP, TASL, ERLN, ENPP7P12, AL590762.11, TMED10P1, RP1-4G17.5, ANKK1, LGALS2, CCAR1, NPAS4, RP5-875O13.7, SACK1F, RERG, RPL14P1, ELL2P1, PLD4, TMSB4XP4, PRSS55, MYADML, KRT89P, RLIMP2, ITGB1BP2,
RAD51L3-RFFL, TBC1D27P, PKDREJ, HBZ, CELSR1, GDF7, RP11-340I6.6, NPIPA5, SLC51B, RPL3P7, GNPTAB, DGCR8, WBP1L, RPS11P5, RP11-524L6.2, AC010522.1, TMEM255A, HLA-DOB, RP11-638I8.1, FBXW2, RP11-302B13.1, KCNT1, MTMR8, RP11-157G21.2, RP11-20I23.1,
RP11-570P14.1, RP11-347C12.3, RP11-231C18.3, RFX1, CCDC134, COX7C, LILRB2, RP11-473P24.2, EXD1, KCTD7, RPL21, CALCA, FCER2, MED28P7, PRRG2, GATM, AC009065.1, NOTO, NACAD, RTEL1P1, ARHGEF37, CH17-125A10.1, SCN4B, CCL3L3, SALL4P7,
C11orf21, RIPK3, ZNF710, AC007875.2, SPPL2B, RP11-438J1.1, PTPRJ, SPRR2E, RBFOX1, PHB1P19, EXTL3, CD300A, KLHL2, CHRNB4, PPP1R42, UBE4B, NID2, RP11-497H16.8, CTD-2192J16.24, FEM1B, ZNF99, GOLGA6L1, AQP6, ZNF638, KY,
FKBP1C, PCDHGB6, SIGLEC1, NEK2P4, PHKA1P1, GPR12, SLC38A6, CASTOR2, LAMA2, RECK, RP1-317E23.6, DIRC3, RANBP1, CD69, SALL3, RP11-213G2.1, AC091493.1, LENG9, MSANTD1, ZAN, KLHL36, DDX39B, NPM1P34, AC009961.2, RP11-134F2.8,
CTD-2006C1.13, NWD1, CDON, AC007969.5, AC009487.6, GAL3ST4, CHEK2, ENO1P4, MYO1A, AC093616.4, RHBDL3, ARMCX7P, RSPH4A, TEX101, BCAS2P1, AREL1, AC006449.1, AC006449.2, CTD-2207O23.12, ENAM, PLXNA4, CHMP4BP1, BTBD7, SLC5A10, AGAP14P

Transcription factor: ZBED9 (SCAN domain containing 3)
